hereditary spastic paraplegia 30
Mus musculus, Alliance of Genome Resources disease annotations

A hereditary spastic paraplegia that has material basis in mutation in the KIF1A gene on chromosome 2q37.

Identifier: DOID:0110781
Synonyms: autosomal spastic paraplegia type 30; SPG30
Parent terms: is a autosomal genetic disease; is a hereditary spastic paraplegia
Child terms with annotated genes: hereditary spastic paraplegia 30B (1); hereditary spastic paraplegia 30A (1)
Evidence codes: IEA electronic annotation; TAS traceable author statement

Associated genes (1):
- Kif1a (kinesin family member 1A): implicated via orthology, IEA based on KIF1A (Hsa) | implicated, TAS (Kif1a<lgdg-2J>); TAS (Kif1a<lgdg>)
